Set: non
Organism: Homo sapiens
Source: Harmonizome dataset GeneRIF Biological Term Annotations
Set type: biological term
Association: gene-biological term associations from literature-supported statements describing functions of genes
Measurement: association by literature curation

Genes (150):
- KRAS (KRas proto-oncogene, GTPase)
- ABCB1 (ATP binding cassette subfamily B member 1)
- C4BPA (complement component 4 binding protein alpha)
- HLA-DRB1 (major histocompatibility complex, class II, DR beta 1)
- DVL2 (dishevelled segment polarity protein 2)
- APOE (apolipoprotein E)
- DAPK1 (death associated protein kinase 1)
- GBA1 (glucosylceramidase beta 1)
- CYP1A1 (cytochrome P450 family 1 subfamily A member 1)
- ROS1 (ROS proto-oncogene 1, receptor tyrosine kinase)
- TIMP2 (TIMP metallopeptidase inhibitor 2)
- TP63 (tumor protein p63)
- CD68 (CD68 molecule)
- CP (ceruloplasmin)
- UBE2C (ubiquitin conjugating enzyme E2 C)
- CCND1 (cyclin D1)
- DKK1 (dickkopf Wnt signaling pathway inhibitor 1)
- CYP24A1 (cytochrome P450 family 24 subfamily A member 1)
- PGR (progesterone receptor)
- TNFSF11 (TNF superfamily member 11)
- PDHA1 (pyruvate dehydrogenase E1 subunit alpha 1)
- CTAG1A (cancer/testis antigen 1A)
- MIR214 (microRNA 214)
- GJC3 (gap junction protein gamma 3)
- IGF1R (insulin like growth factor 1 receptor)
- TSHR (thyroid stimulating hormone receptor)
- DEFB4A (defensin beta 4A)
- STAT3 (signal transducer and activator of transcription 3)
- MIR143 (microRNA 143)
- TFAP2A (transcription factor AP-2 alpha)
- ASH2L (ASH2 like, histone lysine methyltransferase complex subunit)
- IRF6 (interferon regulatory factor 6)
- HOXB13 (homeobox B13)
- AGTR1 (angiotensin II receptor type 1)
- NPPB (natriuretic peptide B)
- CRYAA (crystallin alpha A)
- IGF1 (insulin like growth factor 1)
- MAGEA4 (MAGE family member A4)
- CACNA1A (calcium voltage-gated channel subunit alpha1 A)
- BDNF (brain derived neurotrophic factor)
- XRCC1 (X-ray repair cross complementing 1)
- PTPN22 (protein tyrosine phosphatase non-receptor type 22)
- XPC (XPC complex subunit, DNA damage recognition and repair factor)
- CNR1 (cannabinoid receptor 1)
- TP53 (tumor protein p53)
- CHI3L1 (chitinase 3 like 1)
- ERCC2 (ERCC excision repair 2, TFIIH core complex helicase subunit)
- TNF (tumor necrosis factor)
- NBN (nibrin)
- GNA15 (G protein subunit alpha 15)
- BCHE (butyrylcholinesterase)
- TPSAB1 (tryptase alpha/beta 1)
- PFN1 (profilin 1)
- KIR2DS5 (killer cell immunoglobulin like receptor, two Ig domains and short cytoplasmic tail 5)
- SRC (SRC proto-oncogene, non-receptor tyrosine kinase)
- PTEN (phosphatase and tensin homolog)
- PYCARD (PYD and CARD domain containing)
- MIR21 (microRNA 21)
- L1CAM (L1 cell adhesion molecule)
- SYK (spleen associated tyrosine kinase)
- SMARCA4 (SWI/SNF related BAF chromatin remodeling complex subunit ATPase 4)
- ESR2 (estrogen receptor 2)
- DVL3 (dishevelled segment polarity protein 3)
- ORAI3 (ORAI calcium release-activated calcium modulator 3)
- NAMPT (nicotinamide phosphoribosyltransferase)
- MEN1 (menin 1)
- WNT1 (Wnt family member 1)
- MMP2 (matrix metallopeptidase 2)
- TRAPPC9 (trafficking protein particle complex subunit 9)
- LTA (lymphotoxin alpha)
- PIAS1 (protein inhibitor of activated STAT 1)
- EGFR (epidermal growth factor receptor)
- IL33 (interleukin 33)
- CD40LG (CD40 ligand)
- LCN2 (lipocalin 2)
- CSTB (cystatin B)
- KIT (KIT proto-oncogene, receptor tyrosine kinase)
- MUC16 (mucin 16, cell surface associated)
- MTOR (mechanistic target of rapamycin kinase)
- SHH (sonic hedgehog signaling molecule)
- RPS6KB1 (ribosomal protein S6 kinase B1)
- TGFA (transforming growth factor alpha)
- LGALS3 (galectin 3)
- CTNNB1 (catenin beta 1)
- CSF3 (colony stimulating factor 3)
- SLC19A1 (solute carrier family 19 member 1)
- NUCKS1 (nuclear casein kinase and cyclin dependent kinase substrate 1)
- MC4R (melanocortin 4 receptor)
- GSTP1 (glutathione S-transferase pi 1)
- DEFT1P2 (defensin theta 1, pseudogene 2)
- CHIT1 (chitinase 1)
- CDKN2A (cyclin dependent kinase inhibitor 2A)
- EPHA2 (EPH receptor A2)
- HBB (hemoglobin subunit beta)
- IL3 (interleukin 3)
- BRAF (B-Raf proto-oncogene, serine/threonine kinase)
- HIF1A (hypoxia inducible factor 1 subunit alpha)
- GJB6 (gap junction protein beta 6)
- HMOX1 (heme oxygenase 1)
- MMP9 (matrix metallopeptidase 9)
- GSTM1 (glutathione S-transferase mu 1)
- EZR (ezrin)
- CA9 (carbonic anhydrase 9)
- AKT1 (AKT serine/threonine kinase 1)
- BIRC5 (baculoviral IAP repeat containing 5)
- ESR1 (estrogen receptor 1)
- ADIPOQ (adiponectin, C1Q and collagen domain containing)
- MTHFR (methylenetetrahydrofolate reductase)
- RARB (retinoic acid receptor beta)
- UTS2R (urotensin 2 receptor)
- RBBP5 (RB binding protein 5, histone lysine methyltransferase complex subunit)
- CCR5 (C-C motif chemokine receptor 5)
- CD59 (CD59 molecule (CD59 blood group))
- GJB2 (gap junction protein beta 2)
- CTAG1B (cancer/testis antigen 1B)
- EDN1 (endothelin 1)
- FOXP3 (forkhead box P3)
- TIMP1 (TIMP metallopeptidase inhibitor 1)
- VIM (vimentin)
- CETP (cholesteryl ester transfer protein)
- NTF3 (neurotrophin 3)
- AURKA (aurora kinase A)
- APOA1 (apolipoprotein A1)
- GAPDH (glyceraldehyde-3-phosphate dehydrogenase)
- PPM1D (protein phosphatase, Mg2+/Mn2+ dependent 1D)
- CXCL8 (C-X-C motif chemokine ligand 8)
- BRCA2 (BRCA2 DNA repair associated)
- WT1 (WT1 transcription factor)
- NOS3 (nitric oxide synthase 3)
- ATL1 (atlastin GTPase 1)
- F3 (coagulation factor III, tissue factor)
- SLC6A4 (solute carrier family 6 member 4)
- LEP (leptin)
- NPM1 (nucleophosmin 1)
- ABRAXAS1 (abraxas 1, BRCA1 A complex subunit)
- MUTYH (mutY DNA glycosylase)
- ERCC1 (ERCC excision repair 1, endonuclease non-catalytic subunit)
- PTCH1 (patched 1)
- VWF (von Willebrand factor)
- FLG (filaggrin)
- CDH13 (cadherin 13)
- KMT2A (lysine methyltransferase 2A)
- CYP2C19 (cytochrome P450 family 2 subfamily C member 19)
- ATP6V1B1 (ATPase H+ transporting V1 subunit B1)
- CARD8 (caspase recruitment domain family member 8)
- MIR181A1 (microRNA 181a-1)
- MMP8 (matrix metallopeptidase 8)
- MAGEC1 (MAGE family member C1)
- BRCA1 (BRCA1 DNA repair associated)
- VEGFA (vascular endothelial growth factor A)
